# carboxylic acid transmembrane transport

Organism: Gallus gallus
Source: Gene Ontology annotations
Aspect: biological process
Evidence codes: IBA biological aspect of ancestor; IEA electronic annotation

The process in which carboxylic acid is transported across a membrane.

Genes annotated directly: involved in, IEA (4):
- ABCB1LA (ATP-binding cassette, sub-family B (MDR/TAP), member 1-like A)
- SLC6A15 (solute carrier family 6 member 15)
- ABCC1 (ATP binding cassette subfamily C member 1)
- SLC26A7 (solute carrier family 26 member 7)

Genes annotated directly: involved in, IBA (4):
A0A8V0Y7P1, SLC16A14, SLC16A4, SLC16A9

Further genes annotated to more specific terms (81):
A0A8V0XUZ9, A0A8V0ZSH6, ABCC5, ABCD2, ABCD3, ABCD4, ARL6IP5, CD36, CGTL, CPT2, CTNS, LACAAT2L, LOC100859837, LOC107056693, LOC421965, LOC428322, LRP2, LRRC8A, LRRC8D, MFSD12, MPC1L, MPC2, PQLC2, SFXN2, SFXN3,
SLC13A2, SLC13A5, SLC15A4, SLC16A12, SLC16A3, SLC16A7, SLC17A5, SLC17A8, SLC19A1, SLC1A1, SLC1A2, SLC1A3, SLC1A4, SLC1A6, SLC1A7, SLC23A1, SLC25A1, SLC25A10, SLC25A12, SLC25A20, SLC25A21, SLC25A22, SLC25A26, SLC25A29, SLC25A38,
SLC27A1, SLC2A1, SLC35D1, SLC36A4, SLC38A1, SLC38A10, SLC38A11, SLC38A2, SLC38A4, SLC38A6, SLC38A8, SLC3A1, SLC43A2, SLC46A1, SLC5A12, SLC5A6, SLC5A8, SLC6A14, SLC6A20, SLC6A9, SLC7A1, SLC7A10, SLC7A11, SLC7A13, SLC7A2,
SLC7A3, SLC7A4, SLC7A5, SLC7A6, SLC7A7, TTYH3

Identifier: GO:1905039
Parent terms: is a carboxylic acid transport; is a transmembrane transport
Child terms with annotated genes: uronic acid transmembrane transport (1); UDP-glucuronate transmembrane transport (2); aspartate transmembrane transport (10); creatine transmembrane transport (2); L-ascorbic acid transmembrane transport (1); pantothenate transmembrane transport (1); proline transmembrane transport (4); tricarboxylic acid transmembrane transport (2); lactate transmembrane transport (5); D-alanine transmembrane transport (1); D-serine transmembrane transport (1); succinate transmembrane transport (4); malate transmembrane transport (1); serine import across plasma membrane (2); folate transmembrane transport (4); serine import into mitochondrion (2); pyruvate transmembrane transport (4); fatty acid transmembrane transport (9); oxaloacetate(2-) transmembrane transport (1); L-alpha-amino acid transmembrane transport (41); glycine import across plasma membrane (4); glycine import into mitochondrion (1); biotin import across plasma membrane (2); mitochondrial alpha-ketoglutarate transmembrane transport (1)
